Organism: Homo sapiens
Source: miEAA, NPInter mature

microRNAs (16):
hsa-miR-1224-3p hsa-miR-1306-3p hsa-miR-136-3p hsa-miR-141-3p hsa-miR-145-3p hsa-miR-200a-5p hsa-miR-31-5p hsa-miR-326 hsa-miR-330-3p hsa-miR-371a-3p hsa-miR-374a-3p hsa-miR-374b-3p hsa-miR-382-5p hsa-miR-488-3p hsa-miR-506-3p hsa-miR-758-3p

microRNA set: RP11-142I20.1
